Organism: Homo sapiens
Source: Harmonizome dataset InterPro Predicted Protein Domain Annotations
Set type: protein domain
Association: protein-protein domain associations by sequence similarity to domain signatures
Measurement: association by computational motif search

Genes (89):
HOXA3 DLX5 EVX2 CDX2 HOXB8 HOXC11 HOXD1 HOXC12 BARHL1 VAX2 HOXC6 HOXA6 HOXA10 GBX2 GSX2 MEOX2 NKX2-4 HOXB5 HOXB9 HOXC10 HOXA5 HOXA11 HOXD12 HOXD8 NKX6-2
HOXC4 HOXD3 HMX1 HOXC8 DLX6 EVX1 HOXA2 TLX2 EN2 HOXD11 PDX1 HOXC9 NKX2-5 BSX MNX1 HOXA9 NKX1-2 BARHL2 HOXB3 NKX2-6 GBX1 DLX3 NKX3-2 HOXD10 NKX3-1
BARX1 NKX2-2 NKX6-3 HMX2 HMX3 DBX1 HOXB4 HOXA7 NKX2-1 DBX2 MEOX1 HOXC5 NKX2-3 HOXD9 DLX4 DLX1 HOXA1 NKX6-1 NKX2-8 GSX1 TLX3 BARX2 HOXB2 EN1 HOXB7
HOXA4 HOXB1 TLX1 HLX HHEX DLX2 EMX2 CDX4 HOXB6 CDX1 MSX1 HOXD4 MSX2 EMX1

Set: Homeodomain, metazoa
Link: https://www.ebi.ac.uk/interpro/entry/IPR020479
